DLB
Homo sapiens, PTMsigDB

Category: disease-associated sites curated by PhosphoSitePlus

Proteins with sites that go up (1):
- APP (amyloid beta precursor protein): T743 up; PMID 34983390

Proteins with sites that go down (3):
- NQO1 (NAD(P)H quinone dehydrogenase 1): T128 down; PMID 31358653
- YWHAQ (tyrosine 3-monooxygenase/tryptophan 5-monooxygenase activation protein theta): S232 down; PMID 28695147
- SNCA (synuclein alpha): S129 down; PMID 35353605

Proteins with sites that go both ways (1):
- MAPT (microtubule associated protein tau): S199 down; S202 down; S214 up; T181 up; T212 up; T217 up; T231 up; S396 up; S404 up; S422 up; S238 up; PMID 34983390, 24073234, 17761554
